Organism: Gallus gallus
Source: Gene Ontology annotations
Aspect: molecular function
Evidence codes: IBA biological aspect of ancestor; IEA electronic annotation

Genes annotated directly (1):
- TRH: enables, IEA; IBA

GO term: thyrotropin-releasing hormone activity
The action characteristic of thyrotropin-releasing hormone (TRH), a hormone released by the mammalian hypothalamus into the hypophyseal-portal circulation in response to neural and/or chemical stimuli. Upon receptor binding, TRH increases the secretion of thyroid-stimulating hormone by the anterior pituitary.
Identifier: GO:0008437
Synonyms: thyrotropin releasing hormone activity; TRH activity
Parent terms: is a hormone activity
